Organism: Xenopus tropicalis
Source: Gene Ontology annotations
Aspect: biological process
Evidence codes: IEA electronic annotation; ISS sequence or structural similarity

Genes annotated directly (2):
- adhfe1 (alcohol dehydrogenase, iron containing 1): acts upstream of or within, ISS
- oxct1 (3-oxoacid CoA-transferase 1): acts upstream of or within, IEA

GO term: ketone body catabolic process
The chemical reactions and pathways resulting in the breakdown of ketone bodies, any one of the three substances: acetoacetate, D-3-hydroxybutyrate (beta-hydroxybutyrate) or acetone. Ketone bodies can be used as an energy source as an alternative to glucose. Utilization of ketone bodies in peripheral tissues involves conversion of acetoacetate to acetoacetyl-CoA, which is then converted to two molecules of acetyl-CoA.
Identifier: GO:0046952
Synonyms: ketolysis; ketone body breakdown; ketone body catabolism; ketone body degradation; utilization of ketone bodies
Parent terms: is a small molecule catabolic process; is a fatty acid derivative catabolic process
